# ethionamide

Organism: Homo sapiens
Source: DSigDB
Evidence: PubChem bioassay activity

Targets (3):
- MCL1 (MCL1 apoptosis regulator, BCL2 family member)
- ESR1 (estrogen receptor 1): Potency 5.3984 uM
- CYP1A2 (cytochrome P450 family 1 subfamily A member 2)
